Organism: Homo sapiens
Source: ChEA3, Enrichr query co-occurrence library
Content: the 300 genes that most often appear with the factor in gene lists submitted for enrichment analysis

Co-occurring genes (299):
NCOA3, BHLHE40, SOX4, PXDN, CELSR1, DDIT4, HOOK2, EGR1, AURKB, DPYSL2, LRIG1, ID3, MYC, CTDSP2, ZFP36L1, JUNB, PKN1, HHAT, RRM2, DBN1, FASN, CDKN1A, JUN, NFIA, FANCA,
FSCN1, PDPK1, RCOR2, FZD9, MARCKSL1, PTP4A3, SMIM29, VEGFA, ADGRL1, CCND1, SLC7A5, ITM2C, NFIC, HOOK1, ID1, JUND, SOX11, DNMT3A, FADS1, CXXC5, NFIX, DDR2, TRAF3, IRS2, TTYH3,
FOS, MYBL2, STMN1, NDRG1, TUBB2B, MEX3A, ID2, AGRN, HMGA1, NFIB, CKB, MAZ, TSC22D1, GDF15, RCC2, ZMIZ1, TRIB2, MXI1, KDM6B, TNRC18, CACNA1A, LMNB1, POLR1B, MRTFA, BCL11A,
ETV5, DLEC1, BTG2, HSPB1, IGF1R, NR2F2, SLC38A1, CCND2, DUSP6, PHLDA1, PTMS, ZCCHC3, BCL2L11, ARID1A, DUSP12, CHD6, TFAP4, KLF13, MIDN, ENAH, KCTD15, CEBPB, BACH2, FOSL2, GC,
SLC1A4, VCAN, DNPEP, PBX1, CBX2, PRKCSH, NR4A1, SLC2A1, RARA, IGFBP5, PRNP, SOX9, PSAT1, H2AX, CITED2, FKBP5, KLF6, ZFP36L2, IRS1, SLC38A2, ZMYND8, PIGU, VSIG2, NREP, IER2,
TCF7L1, FZD2, RHOB, SBK1, MLF2, MKNK2, MNT, GATD3, KLF16, SERPINE2, COL5A1, E2F1, LTBP4, ZFHX3, PTPRS, NPPC, CTXN1, HES6, TXNIP, UNC5B, SATB1, NCOR2, FADS2, NECTIN1, MARCKS,
UBTF, CRIP2, TCF7L2, SLC25A21, H1-10, NR2F6, CDT1, GSE1, TINAGL1, MCM7, CDKN1C, DUSP4, BCL9L, CIC, SMAD3, SLC25A23, RARG, GADD45B, PTMA, MDK, SOCS3, PFKFB3, THBS1, CDK6, ANK1,
ZBTB7A, SREBF1, NT5DC2, PLPPR3, SULF2, CHEK2, TRAF4, DDOST, POLR1G, STC2, H1-0, NAV1, IER5L, FABP5P1, LRP8, BCL9, PCDHB16, TK1, TRIB1, TRIM8, GRB10, COL1A1, NAV2, ENC1, KLF10,
DUSP5, GNPDA1, MYCN, SH3PXD2A, SERPINB8, FJX1, CHD7, PLK1, MKI67, PATZ1, ABCB1, MXD4, AHNAK, ARID5B, BCL7A, NR2F1, FN1, NOTCH1, SRMS, KHSRP, COL18A1, SGK1, ETV4, PLEC, RXRA,
GPC1, PRR12, MRPS12, FGFR1, IRF2BPL, PMEPA1, NELL2, FLNB, PLXNA1, ARL4C, LOXL2, INSIG1, FOXM1, FOXO3, NR1D1, KLF9, IGFBP2, BCAT1, ETF1, DDR1, SMAD7, LFNG, PNRC1, JADE2, MTSS2,
ITGA6, E2F8, FEM1C, MEF2D, E2F2, HNRNPU, VIM, BAHCC1, BMF, APOE, PKM, SLC18A1, TUBB2A, AHDC1, FOSB, SLC7A11, EFNB2, SOCS2, ACTN1, JARID2, ELOVL6, SOX2, GJA1, ALCAM, PTK7,
TRIB3, DHRS3, GPT2, SLC7A1, PCBP4, NLGN2, BCL6, CDC25B, LEF1, PGF, KDM5B, BASP1, SLC1A5, TOP2A, DAB2IP, KLF4, PLXND1, TRIM28, TUBB3, UHRF1, CDH2, CAMK2N1, PITPNM2, TPM1

Transcription factor: SOX12 (SRY-box transcription factor 12)
